Disease: adrenal gland hyperfunction
Species: Mus musculus
Database: Alliance of Genome Resources disease annotations
Description: Excess production of ADRENAL CORTEX HORMONES such as ALDOSTERONE; HYDROCORTISONE; DEHYDROEPIANDROSTERONE; and/or ANDROSTENEDIONE. Hyperadrenal syndromes include CUSHING SYNDROME; HYPERALDOSTERONISM; and VIRILISM.
Identifier: DOID:3947
Synonyms: adrenocortical hyperfunction; Hyperadrenalism; Hyperadrenocorticism; hypercorticism; hypercortisolism
Parent terms: is a adrenal cortex disease
Child terms with annotated genes: apparent mineralocorticoid excess syndrome (1); primary hyperaldosteronism (26); Cushing Syndrome (2)
Evidence codes: IEA electronic annotation

Associated genes (4):
- Gabra6 (gamma-aminobutyric acid type A receptor subunit alpha 6): implicated via orthology, IEA based on Gabra6 (Rno)
- Prkar1a (protein kinase, cAMP dependent regulatory, type I, alpha): implicated via orthology, IEA based on PRKAR1A (Hsa)
- Nr3c1 (nuclear receptor subfamily 3, group C, member 1): implicated via orthology, IEA based on NR3C1 (Hsa)
- Avpr1b (arginine vasopressin receptor 1B): marker via orthology, IEA based on AVPR1B (Hsa)

Further genes annotated to more specific terms (26):
Clcn2, Cybb, Ren1, Cyp11b2, Gnas, Crh, Serpina1d, Hsd11b2, Serpina1e, Bsnd, Cacna1h, Cyp11b1, Rr609, Maged2, Serpina1c, Armc5, Kdm1a, Slc12a1, Drd2, Ren2, Kcnj5, Serpina1a, Kcnj1, Clcnkb, Clcnka,
Serpina1b
